enhanced S-cone syndrome 1
Caenorhabditis elegans, Alliance of Genome Resources disease annotations

A retinal disease that is characterized by increased sensitivity to blue light; perception of blue light is mediated by what is normally the least populous cone photoreceptor subtype, the S (short wavelength, blue) cones and suffer visual loss, with night blindness occurring from early in life, varying degrees of L (long, red)- and M (middle, green)-cone vision, and retinal degeneration that has material basis in homozygous or compound heterozygous mutation in the nuclear receptor gene NR2E3 on chromosome 15q23.

Identifier: DOID:0061231
Synonyms: ESCS1
Parent terms: is a enhanced S-cone syndrome
Evidence codes: IEA electronic annotation

Associated genes (2):
- fax-1 (Nuclear hormone receptor family member fax-1): implicated via orthology, IEA based on NR2E3 (Hsa)
- nhr-111 (Nuclear hormone receptor family member nhr-111): implicated via orthology, IEA based on NR2E3 (Hsa)
